Set: granzyme a mediated apoptosis pathway
Species: Homo sapiens
Database: Harmonizome dataset Biocarta Pathways
Link: http://cgap.nci.nih.gov/Pathways/BioCarta/h_setPathway
Set type: pathway
Association: protein-pathway associations from curated pathways
Measurement: association by literature curation

Genes (12):
ANP32A, APEX1, CASP3, CREBBP, DFFA, DFFB, GZMA, GZMB, HMGB2, NME1, PRF1, SET
